Organism: Danio rerio
Source: Alliance of Genome Resources curated wild-type expression
Aspect: zebrafish anatomy

Genes expressed here (4):
- foxc1a (forkhead box C1a): (Larval:Day 4, RNA in situ) PMID:31199900
- foxc1b (forkhead box C1b): (Larval:Day 4, RNA in situ) PMID:31199900
- acta2 (actin alpha 2, smooth muscle): (Larval:Day 4, RNA in situ) PMID:31199900
- srfa (serum response factor a): (Adult, immunohistochemistry) PMID:18415940

Structure: vascular associated smooth muscle cell
Identifier: ZFA:0009181
Synonyms: vascular associated smooth muscle cells
Parent terms: is a mural cell; is a smooth muscle cell
